Organism: Bos taurus
Source: Gene Ontology annotations
Aspect: biological process
Evidence codes: IBA biological aspect of ancestor; IEA electronic annotation

Genes annotated directly (2):
- MTARC2 (mitochondrial amidoxime reducing component 2): involved in, IBA; IEA
- MTARC1 (mitochondrial amidoxime reducing component 1): involved in, IBA; IEA

GO term: nitrate metabolic process
The chemical reactions and pathways involving nitrates, inorganic or organic salts and esters of nitric acid.
Identifier: GO:0042126
Synonyms: nitrate metabolism
Parent terms: is a oxoacid metabolic process; is a reactive nitrogen species metabolic process
